# Small Interfering RNA (siRNA) Biogenesis

Organism: Homo sapiens
Source: Enrichr library Reactome Pathways 2024
Set type: genes taking part in a curated pathway
Resource: https://reactome.org/download-data

Genes (9):
- AGO1 (argonaute RISC component 1)
- AGO2 (argonaute RISC catalytic component 2)
- AGO3 (argonaute RISC catalytic component 3)
- AGO4 (argonaute RISC component 4)
- DICER1 (dicer 1, ribonuclease III)
- PRKRA (protein activator of interferon induced protein kinase EIF2AK2)
- TARBP2 (TARBP2 subunit of RISC loading complex)
- TSN (translin)
- TSNAX (translin associated factor X)
